GO term: regulation of fertilization
Species: Bos taurus
Database: Gene Ontology annotations
Description: Any process that modulates the rate, frequency or extent of fertilization. Fertilization is the union of gametes of opposite sexes during the process of sexual reproduction to form a zygote. It involves the fusion of the gametic nuclei (karyogamy) and cytoplasm (plasmogamy).
Identifier: GO:0080154
Parent terms: is a regulation of reproductive process
Regulates: regulates fertilization
Child terms with annotated genes: negative regulation of fertilization (5); positive regulation of fertilization (3)
Aspect: biological process
Evidence codes: IEA electronic annotation; ISS sequence or structural similarity

Genes annotated directly (2):
- RNASE10 (ribonuclease A family member 10 (inactive)): involved in, ISS
- WEE2 (WEE2 oocyte meiosis inhibiting kinase): involved in, IEA

Further genes annotated to more specific terms (8):
NLRP5, ZP2, PRSS37, CFAP69, ZP4, CCDC87, PLAT, ASTL
